# CDCA8

Organism: Homo sapiens
Source: miEAA, NPInter mature

microRNAs (19):
- hsa-miR-1299
- hsa-miR-23b-3p
- hsa-miR-3116
- hsa-miR-3125
- hsa-miR-3155a
- hsa-miR-3185
- hsa-miR-328-3p
- hsa-miR-371a-3p
- hsa-miR-378a-3p
- hsa-miR-378c
- hsa-miR-412-3p
- hsa-miR-422a
- hsa-miR-4293
- hsa-miR-502-3p
- hsa-miR-518c-3p
- hsa-miR-582-3p
- hsa-miR-877-3p
- hsa-miR-888-3p
- hsa-miR-892b
